basophil activation involved in immune response
Rattus norvegicus, Gene Ontology annotations

A change in morphology and behavior of a basophil resulting from exposure to a cytokine, chemokine, soluble factor, or to (at least in mammals) an antigen which the basophil has specifically bound via IgE bound to Fc-epsilonRI receptors, leading to the initiation or perpetuation of an immune response.

Identifier: GO:0002276
Parent terms: is a leukocyte activation involved in immune response; is a basophil activation; part of myeloid cell activation involved in immune response
Child terms with annotated genes: basophil degranulation (1)
Aspect: biological process
Evidence codes: IBA biological aspect of ancestor; IEA electronic annotation; IMP mutant phenotype; ISO sequence orthology; ISS sequence or structural similarity

Genes annotated directly (2):
- Enpp3 (ectonucleotide pyrophosphatase/phosphodiesterase 3): involved in, ISS; ISO
- Kars1 (lysyl-tRNA synthetase 1): involved in, IMP PMID:19524539; IBA; IEA; ISO

Further genes annotated to more specific terms (1):
- Pi4k2a (phosphatidylinositol 4-kinase type 2 alpha)
